Gene list: Mucus Cast
Species: Homo sapiens
Database: Harmonizome dataset DisGeNET Gene-Disease Associations
Link: https://www.disgenet.org/browser/0/1/0/C0333133
Set type: disease
Association: gene-disease associations curated from genetic association studies
Measurement: genetic association by data aggregation from genome-wide association and other genetic association studies

Genes (14):
IL1A, TFF3, MUC2, CTSS, EPX, MUC5B, CRP, USO1, IL10, MUC5AC, CFTR, TFF1, SLC26A9, SCNN1B
